# Polyneuropathy, Motor

Organism: Homo sapiens
Source: Enrichr library DisGeNET
Set type: genes associated with a disease
Resource: https://www.disgenet.org

Genes (15):
ALDH18A1 ARL6IP1 CTDP1 EPO PMP22 PNPLA6 POMC SCP2 SLC12A6 SPG11 SURF1 TFG TRPV4 TTR TYMP
